Organism: Caenorhabditis elegans
Source: GTRD 18.06
Method: at least one ChIP-seq meta-cluster of the factor in the promoter, -1000 to +100 bp from the transcription start site

Bound genes (68):
21ur-13979 atx-2 B0334.12 B0523.6 C28G1.2 C28G1.8 C28G1.9 C28G1.t1 C41C4.11 C41C4.15 C41C4.9 C51F7.3 C51F7.4 chst-1 E04F6.6 ecps-1 F22G12.t1 F29C4.12 F29C4.t1 F30H5.4 F32E10.10 F36H1.17 F41D9.t3 F44E5.4 F44E5.5
F52D10.12 F52D10.7 F55A11.10 F55A11.11 F55A11.13 ftt-2 H09I01.2 H09I01.4 K12H4.5 M02F4.t1 M02F4.t2 mir-51 mir-52 mir-58.1 mrpr-1 mrps-28 pcrg-1 R04D3.t2 R04D3.t3 rpr-1 sec-15 spcs-3 sre-23 sup-5 T02E1.9
T03F7.14 T03F7.8 T06C12.16 T19B4.8 T19B4.9 twk-5 W03C9.9 Y37A1B.332 Y37A1B.333 Y37A1B.335 Y37A1B.336 Y37A1B.337 Y43F8C.22 Y67D8A.6 Y67D8A.7 ZK265.10 ZK994.7 ZK994.t2

Factor: bed-3 (Zinc finger BED domain-containing protein 3)
